hereditary spastic paraplegia 9B
Xenopus laevis, Alliance of Genome Resources disease annotations

A hereditary spastic paraplegia that has material basis in autosomal recessive homozygous or compound heterozygous mutation in the ALDH18A1 gene on chromosome 10q24.

Identifier: DOID:0110825
Synonyms: autosomal recessive complex spastic paraplegia type 9B; autosomal recessive spastic paraplegia 9B; SPG9B
Parent terms: is a autosomal recessive disease; is a hereditary spastic paraplegia
Evidence codes: IEA electronic annotation

Associated genes (1):
- aldh18a1.L (aldehyde dehydrogenase 18 family member A1 L homeolog): implicated via orthology, IEA based on ALDH18A1 (Hsa)
